Organism: Bos taurus
Source: Gene Ontology annotations
Aspect: biological process
Evidence codes: IEA electronic annotation; ISS sequence or structural similarity

Genes annotated directly (2):
- HRG (histidine rich glycoprotein): involved in, IEA; ISS
- NOTCH1 (notch receptor 1): involved in, IEA

GO term: negative regulation of endothelial cell chemotaxis
Any process that stops, prevents or reduces the frequency, rate or extent of endothelial cell chemotaxis.
Identifier: GO:2001027
Parent terms: is a negative regulation of endothelial cell migration; is a negative regulation of chemotaxis; is a regulation of endothelial cell chemotaxis
Regulates: negatively regulates endothelial cell chemotaxis
